long-term synaptic potentiation
Bos taurus, Gene Ontology annotations

A process that modulates synaptic plasticity such that synapses are changed resulting in the increase in the rate, or frequency of synaptic transmission at the synapse.

Identifier: GO:0060291
Parent terms: is a regulation of synaptic plasticity; is a positive regulation of synaptic transmission
Aspect: biological process
Evidence codes: IBA biological aspect of ancestor; IEA electronic annotation

Genes annotated directly: involved in, IEA (17):
CHRD, MIR320A-1, MIR320A-2, MIR324, MIR342, MIR421, MIR433, MIR541, MIR545, MIR95, MPP2, NOG, NTRK2, RELN, SLC8A2, SLC8A3, SYT12

Genes annotated directly: involved in, IBA (6):
- GRIN2B (glutamate ionotropic receptor NMDA type subunit 2B)
- GRIN2C (glutamate ionotropic receptor NMDA type subunit 2C)
- GRIN2D (glutamate ionotropic receptor NMDA type subunit 2D)
- RGS14 (regulator of G protein signaling 14)
- SLC24A1 (solute carrier family 24 member 1)
- SLC24A2 (solute carrier family 24 member 2)

Complexes and other annotated entities (6):
- Bta-Mir-433_pre stem-loop: involved in, IEA
- Bta-Mir-342_pre stem-loop: involved in, IEA
- bta-mir-324 (ENSBTAG00000029812.2): involved in, IEA
- Bta-Mir-320-P1d_pre stem-loop: involved in, IEA
- Bta-Mir-324_pre stem-loop: involved in, IEA
- Bta-Mir-541_pre stem-loop: involved in, IEA
